Relations of Homo sapiens MCF2 in MSigDB transcription factor motif sets, through Pathway Commons

MCF2 has its expression controlled by CUX1; FOXO4; JUN; LEF1; MEF2A; NFE2L2; NR6A1; REPIN1; SREBF1; TEAD1.